Gene set: epidermal cell differentiation (GO:0009913)
Species: Danio rerio
Database: FishEnrichr library GO Biological Process GeneRIF Predicted zscore
Set type: genes predicted for the term from their co-expression with genes already linked to it

Genes (57):
- socs3a (suppressor of cytokine signaling 3a)
- lrp5 (low density lipoprotein receptor-related protein 5)
- smad7 (SMAD family member 7)
- col12a1a (collagen, type XII, alpha 1a)
- wt1b (WT1 transcription factor b)
- hspg2 (heparan sulfate proteoglycan 2)
- mmp2 (matrix metallopeptidase 2)
- mtf1 (metal-regulatory transcription factor 1)
- mdka (midkine a)
- egfra (epidermal growth factor receptor a (erythroblastic leukemia viral (v-erb-b) oncogene homolog, avian))
- creb3l2 (cAMP responsive element binding protein 3 like 2)
- dysf (dysferlin, limb girdle muscular dystrophy 2B (autosomal recessive))
- smad9 (SMAD family member 9)
- mmp14b (matrix metallopeptidase 14b (membrane-inserted))
- mul2 (mitochondrial E3 ubiquitin protein ligase 2)
- il6st (interleukin 6 cytokine family signal transduce)
- fosab (Fos proto-oncogene, AP-1 transcription factor subunit b)
- igf2b (insulin like growth factor 2b)
- vps39 (VPS39 subunit of HOPS complex)
- twsg1a (twisted gastrulation BMP signaling modulator 1a)
- fn1a (fibronectin 1a)
- robo4 (roundabout, axon guidance receptor, homolog 4 (Drosophila))
- piezo1 (piezo type mechanosensitive ion channel component 1 (Er blood group))
- clcn2b (chloride voltage-gated channel 2b)
- mical2b (microtubule associated monooxygenase, calponin and LIM domain containing 2b)
- opn5 (opsin 5)
- tgfb1a (transforming growth factor, beta 1a)
- egr1 (early growth response 1)
- ltbp3 (latent transforming growth factor beta binding protein 3)
- ntn1a (netrin 1a)
- spred2b (sprouty related EVH1 domain containing 2b)
- tnfrsf1a (tumor necrosis factor receptor superfamily, member 1a)
- dpt (dermatopontin)
- draxina (dorsal inhibitory axon guidance protein a)
- il4r.1 (interleukin 4 receptor, tandem duplicate 1)
- plin6 (perilipin 6)
- f10 (coagulation factor X)
- ldb2a (LIM domain binding 2a)
- pdlim5a (PDZ and LIM domain 5a)
- mthfd1a (methylenetetrahydrofolate dehydrogenase (NADP+ dependent) 1a, methenyltetrahydrofolate cyclohydrolase, formyltetrahydrofolate synthetase)
- serpine1 (serpin peptidase inhibitor, clade E (nexin, plasminogen activator inhibitor type 1), member 1)
- ddit3 (DNA damage inducible transcript 3)
- galr2b (galanin receptor 2b)
- itgb1a (integrin subunit beta 1a)
- col12a1b (collagen, type XII, alpha 1b)
- macf1a (microtubule actin crosslinking factor 1a)
- smad3a (SMAD family member 3a)
- csrp1a (cysteine and glycine rich protein 1a)
- angptl1a (angiopoietin like 1a)
- mmp15a (matrix metallopeptidase 15a)
- abrab (actin binding Rho activating protein b)
- prdm5 (PR domain containing 5)
- asic1a (acid sensing ion channel subunit 1a)
- zdhhc16a (zDHHC palmitoyltransferase 16a)
- vegfaa (vascular endothelial growth factor Aa)
- pdgfrb (platelet-derived growth factor receptor, beta polypeptide)
- fosl2 (FOS like 2, AP-1 transcription factor subunit)
